Adenocarcinoma
Homo sapiens, Harmonizome dataset DISEASES Curated Gene-Disease Association Evidence Scores 2025

A type of carcinoma derived from glandular tissue or in which tumor cells form recognizable glandular structures.. A malignant epithelial tumor with a glandular organization. (Experimental Factor Ontology, EFO_0000228)

Set type: disease
Association: gene-disease associations by integrating evidence from manual literature curation
Measurement: association by literature curation

Genes (34):
PCDHA13, RNF43, NRAS, NF1, TERT, IDH2, IDH1, EGFR, ERBB3, PTEN, PIK3CA, CDK6, PBRM1, LAMA2, ARAF, NDC80, KMT2C, FGFR2, BAP1, KRAS, RB1, MET, PTPN3, RADIL, BRAF,
TSC1, TP53, PEG3, SMAD4, GNAS, BRCA1, BRCA2, ROBO2, ARID1A
